GO term: acetolactate synthase activity
Species: Dictyostelium discoideum
Database: Gene Ontology annotations
Description: Catalysis of the reaction: H+ + 2 pyruvate = (2S)-2-acetolactate + CO2. Can also convert 2-oxobutanoate and pyruvate to (S)-2-ethyl-2-hydroxy-3-oxobutanoate.
Identifier: GO:0003984
Parent terms: is a transketolase or transaldolase activity
Aspect: molecular function
Evidence codes: IBA biological aspect of ancestor

Genes annotated directly (1):
- ilvB (2-hydroxyphytanoyl-CoA lyase): enables, IBA
